RALGAPA1 (Homo sapiens): relations recorded in curated interaction databases

RALGAPA1 interacts with AATK (IntAct/BioGRID) [PMID 35384245]; ACE2 (BioGRID) [PMID 34709727]; ANPEP (BioGRID) [PMID 34709727]; AP2B1 (BioGRID) [PMID 33961781, 34079125]; AP2M1 (IntAct/BioGRID) [PMID 26186194, 28514442, 33961781]; APEX1 (BioGRID) [PMID 28986522]; CAV1 (BioGRID) [PMID 34079125]; CDC42 (BioGRID) [PMID 31871319]; CEP63 (IntAct/BioGRID) [PMID 26638075]; CLU (IntAct) [PMID 31413325]; DIRAS3 (BioGRID) [PMID 34079125]; DLG3 (BioGRID) [PMID 33961781]; DNAJC5 (BioGRID) [PMID 33957083]; DPP4 (BioGRID) [PMID 34709727]; DUSP23 (IntAct/BioGRID) [PMID 27880917]; DYRK1A (BioGRID) [PMID 31024071]; ERBB3 (IntAct/BioGRID) [PMID 31980649]; GFOD1 (IntAct/BioGRID) [PMID 26186194, 28514442, 33961781]; HNRNPL (BioGRID) [PMID 28611215]; HRAS (BioGRID) [PMID 30639242]; IFITM1 (BioGRID) [PMID 34709727]; IFITM3 (BioGRID) [PMID 34709727]; KIF20A (BioGRID) [PMID 31586073]; KRAS (BioGRID) [PMID 34079125]; LAMP1 (IntAct/BioGRID) [PMID 29568061, 34079125].
RALGAPA1 interacts with LAMP2 (BioGRID) [PMID 34079125]; LAMP3 (BioGRID) [PMID 34079125]; LMAN1 (BioGRID) [PMID 34079125]; MEA1 (BioGRID) [PMID 33961781]; MYC (IntAct/BioGRID) [PMID 21150319, 36424410]; NDN (IntAct) [PMID 32529326]; NEURL4 (IntAct) [PMID 29426014]; NKIRAS2 (IntAct/BioGRID) [PMID 28514442, 33961781]; NUDCD2 (BioGRID) [PMID 32665550]; OCLN (BioGRID) [PMID 34079125]; PDIA4 (IntAct/BioGRID) [PMID 30021884]; PRKN (BioGRID) [PMID 35256949]; PTPRH (IntAct/BioGRID) [PMID 27880917]; RAB11A (IntAct/BioGRID) [PMID 29568061, 34079125]; RAB2A (BioGRID) [PMID 34079125]; RAB35 (BioGRID) [PMID 34079125]; RAB4A (BioGRID) [PMID 34079125]; RAB7A (BioGRID) [PMID 34432599]; RAB9A (BioGRID) [PMID 34079125]; RAC1 (BioGRID) [PMID 31871319]; RAC3 (BioGRID) [PMID 31871319]; RALGAPB (IntAct) [PMID 24814574]; RHOA (BioGRID) [PMID 31871319]; RHOB (BioGRID) [PMID 31871319, 34079125]; RHOD (BioGRID) [PMID 31871319].
RALGAPA1 interacts with RHOG (BioGRID) [PMID 31871319]; RHOH (BioGRID) [PMID 31871319]; RHOJ (BioGRID) [PMID 31871319]; RHOQ (BioGRID) [PMID 31871319]; RHOU (BioGRID) [PMID 31871319]; RND1 (BioGRID) [PMID 31871319]; RND3 (BioGRID) [PMID 31871319]; RRP1B (IntAct) [PMID 19710015]; SDC3 (BioGRID) [PMID 27880917]; SFN (IntAct/BioGRID) [PMID 36931259]; SGIP1 (BioGRID) [PMID 33961781]; SLMAP (IntAct/BioGRID) [PMID 24255178]; SPG11 (IntAct); STX6 (BioGRID) [PMID 34079125]; STX7 (BioGRID) [PMID 34079125]; STYK1 (IntAct/BioGRID) [PMID 35384245]; TCF3 (HPRD) [PMID 12200424]; TERF1 (BioGRID) [PMID 20811636]; TERF2 (BioGRID) [PMID 20811636]; TRIM67 (BioGRID) [PMID 36215168]; VIRMA (BioGRID) [PMID 29507755]; YWHAB (IntAct/BioGRID) [PMID 36931259]; YWHAE (IntAct/BioGRID) [PMID 36931259]; YWHAG (IntAct/BioGRID) [PMID 36931259]; YWHAH (IntAct/BioGRID) [PMID 36931259].
RALGAPA1 interacts with YWHAQ (IntAct/BioGRID) [PMID 36931259]; YWHAZ (IntAct/BioGRID) [PMID 35271311, 36931259]; ZRANB1 (BioGRID) [PMID 35944360].